MIR612 (Homo sapiens): relations recorded in curated interaction databases

MIR612 interacts with AGO2 (BioGRID) [PMID 31137016]; HNRNPH1 (BioGRID) [PMID 26760575].